microRNA set: UCHL3
Species: Homo sapiens
Database: miEAA, miRTarBase mature

microRNAs (37):
hsa-miR-183-5p, hsa-miR-4633-5p, hsa-miR-3134, hsa-miR-130b-5p, hsa-miR-362-3p, hsa-miR-371b-5p, hsa-miR-373-5p, hsa-miR-532-5p, hsa-miR-3941, hsa-miR-372-5p, hsa-miR-371a-5p, hsa-miR-5580-3p, hsa-miR-514b-5p, hsa-miR-5093, hsa-miR-190a-3p, hsa-miR-6781-3p, hsa-miR-3124-3p, hsa-miR-616-5p, hsa-miR-375-3p, hsa-miR-875-5p, hsa-miR-4534, hsa-miR-4789-3p, hsa-miR-5011-5p, hsa-miR-3144-3p, hsa-miR-2682-3p,
hsa-miR-8485, hsa-miR-548p, hsa-miR-513c-5p, hsa-miR-6507-3p, hsa-miR-329-3p, hsa-miR-8082, hsa-miR-606, hsa-miR-2117, hsa-miR-3688-3p, hsa-miR-4273, hsa-miR-603, hsa-miR-7156-5p
